# TG(18:4(6Z,9Z,12Z,15Z)/18:1(11Z)/20:4(8Z,11Z,14Z,17Z))

Organism: Homo sapiens
Source: Harmonizome dataset HMDB Metabolites of Enzymes
Set type: metabolite
Association: protein-metabolite associations by manual literature curation
Measurement: association by literature curation

Genes (34):
CES1 PNPLA4 PNLIPRP1 PNPLA3 PNLIPRP2 PNLIP SLC27A1 APOE MGLL LIPF PLB1 LIPE LIPC APOA5 MTTP LPL APOA1 APOC3 APOA4 MOGAT3 CETP LIPA MOGAT1 DGAT2 P4HB
CEL CD36 CPT1B CPT2 LIPG APOB MOGAT2 DGAT1 CPT1A

Link: http://www.hmdb.ca/metabolites/HMDB55412
